# Disorder of circulatory system

Organism: Homo sapiens
Source: DisGeNET, all sources
Class: Disease or Syndrome

Score below 0.1, mostly text-mined (8):
AQP1 CSF2 LAMC2 PLG TYRP1 TBPL1 MINDY4 LYPD4

UMLS: C0728936
